Organism: Caenorhabditis elegans
Source: WormEnrichr library Human Diseases from WormBase 2018
Set type: genes linked to a human disease

Genes (13):
asic-1, asic-2, deg-1, del-1, del-4, egas-1, egas-2, egas-3, egas-4, mec-10, mec-4, unc-105, unc-8

Gene list: autosomal recessive pseudohypoaldosteronism type 1(DOID:0060854)
